GO term: regulation of MAPK cascade
Species: Saccharomyces cerevisiae S288C
Database: Gene Ontology annotations
Description: Any process that modulates the frequency, rate or extent of signal transduction mediated by the MAP kinase (MAPK) cascade.
Identifier: GO:0043408
Synonyms: regulation of MAP kinase cascade; regulation of MAP kinase kinase kinase cascade; regulation of MAPKKK cascade; regulation of mitogen activated protein kinase cascade; regulation of mitogen activated protein kinase kinase kinase cascade; regulation of mitogen-activated protein kinase cascade
Parent terms: is a regulation of intracellular signal transduction
Regulates: regulates MAPK cascade
Child terms with annotated genes: regulation of stress-activated MAPK cascade (8); negative regulation of MAPK cascade (13); positive regulation of MAPK cascade (6); regulation of pheromone response MAPK cascade (3); regulation of p38MAPK cascade (3)
Aspect: biological process
Evidence codes: IBA biological aspect of ancestor

Genes annotated directly (3):
- CLA4 (serine/threonine protein kinase CLA4): involved in, IBA
- STE20 (mitogen-activated protein kinase kinase kinase kinase STE20): involved in, IBA
- SKM1 (putative serine/threonine protein kinase SKM1): involved in, IBA

Further genes annotated to more specific terms (21):
AKR1, CDC37, DSE1, FUS3, HOS2, MEH1, MID2, MSG5, NBP2, PPQ1, PTC1, PTC2, PTC3, PTP2, PTP3, SDP1, SIF2, SNT1, SSK1, STE5, ZEO1
